Gene list: positive regulation of angiogenesis
Species: Homo sapiens
Database: Harmonizome dataset GO Biological Process Annotations 2015
Description: Any process that activates or increases angiogenesis. (Gene Ontology, GO_0045766)
Link: http://amigo.geneontology.org/amigo/term/GO:0045766
Set type: biological process

Genes (108):
ACVRL1 ADD1 ADM ADM2 AGGF1 ALOX12 ANGPT2 ANGPT4 ANGPTL3 ANGPTL4 ANXA3 AQP1 BRCA1 BTG1 C3 C3AR1 C5 C6 CAMP CCBE1 CCL11 CCL24 CCR3 CD34 CHI3L1
CIB1 CMA1 CTSH CX3CL1 CX3CR1 CXCL8 CXCR2 CYP1B1 CYSLTR1 CYSLTR2 DDAH1 ECM1 EPHA1 ERAP1 ETS1 F3 FGF1 FGF2 FLT1 FOXC2 GATA2 GATA4 GATA6 GDF2 GREM1
HDAC7 HDAC9 HGF HIF1A HIPK1 HIPK2 HMOX1 HSPB1 HYAL1 IL1A IL1B ISL1 ITGB2 KDR LRG1 MTDH MYDGF NODAL NOS3 NR2E1 PDCD6 PDCL3 PGF PIK3R6 PLCG1
PPP1R16B PRKCA PRKCB PRKD1 PRKD2 PTGIS PTGS2 PTK2B RAMP2 RAPGEF3 RHOB RLN2 RRAS RUNX1 SASH1 SEMA5A SERPINE1 SFRP2 SPHK1 SRPX2 TBXA2R TEK TGFBR2 THBS1 TMIGD2
TNFRSF1A TWIST1 UTS2 UTS2R VASH2 VEGFA VEGFC WNT5A
